Organism: Homo sapiens
Source: miEAA, miRTarBase mature

microRNAs (57):
- hsa-miR-3121-3p
- hsa-miR-222-3p
- hsa-miR-6787-3p
- hsa-miR-204-5p
- hsa-miR-302f
- hsa-miR-219b-3p
- hsa-miR-3671
- hsa-miR-6736-3p
- hsa-miR-524-5p
- hsa-miR-940
- hsa-miR-3612
- hsa-miR-335-5p
- hsa-miR-4724-3p
- hsa-miR-92a-3p
- hsa-miR-33b-5p
- hsa-miR-1910-3p
- hsa-miR-5001-3p
- hsa-let-7c-5p
- hsa-miR-378a-3p
- hsa-miR-377-5p
- hsa-miR-25-3p
- hsa-miR-4317
- hsa-miR-2467-3p
- hsa-miR-92b-3p
- hsa-let-7a-5p
- hsa-miR-1304-3p
- hsa-miR-877-3p
- hsa-miR-7703
- hsa-miR-455-3p
- hsa-miR-520d-5p
- hsa-miR-4768-3p
- hsa-miR-4257
- hsa-miR-363-3p
- hsa-miR-607
- hsa-miR-1247-3p
- hsa-miR-4325
- hsa-miR-4722-5p
- hsa-miR-6511a-5p
- hsa-miR-367-3p
- hsa-miR-342-3p
- hsa-miR-4772-3p
- hsa-miR-4649-3p
- hsa-miR-181b-5p
- hsa-miR-4642
- hsa-miR-891a-3p
- hsa-miR-32-5p
- hsa-miR-1827
- hsa-miR-6086
- hsa-miR-6890-3p
- hsa-miR-4537
- hsa-miR-4710
- hsa-miR-650
- hsa-miR-216a-5p
- hsa-miR-3677-5p
- hsa-miR-7855-5p
- hsa-miR-6808-5p
- hsa-miR-6893-5p

microRNA set: BPTF
